regulation of TOR signaling (GO:0032006)
Rattus norvegicus, miEAA, GO Annotations indirect mature

microRNAs (1):
rno-miR-200a-3p
